Organism: Drosophila melanogaster
Source: FlyBase phenotype annotations (phenotypic class, or the anatomical structure affected)

Genes whose perturbation gives this phenotype (1):
- htl (heartless): htl<AB42> (P-stage, somatic clone) PMID:28674010

Further genes annotated to more specific terms (1):
- not (non-stop)

Phenotype: adult ensheathing glial cell
Glial cell of the adult central nervous system that elaborates along the outer surface of its associated neuropil. Glia of this class may also surround neuropil bundles such as commissures or tracts. There are over 1000 of these in the adult central nervous system, some of which are descendants of larval ensheathing glia (Pogodalla et al., 2021).
Identifier: FBbt:00100504
Synonyms: adult EG; adult ensheathing neuropil associated glial cell; adult fibrous lamellar neuropil associated glial cell; adult neuropil ensheathing glial cell
Parent terms: is a ensheathing glial cell; is a adult neuropil glial cell
Child terms with annotated genes: adult optic lobe ensheathing glial cell (1)
